sperm part
Homo sapiens, Harmonizome dataset COMPARTMENTS Curated Protein Localization Evidence Scores

Any constituent part of a sperm, a mature male germ cell that develops from a spermatid. (Gene Ontology, GO_0097223)

Set type: cellular component
Association: protein-cellular component associations by integrating evidence from manual literature curation
Measurement: association by literature curation

Genes (100):
DYNLT4, SEPTIN12, PRKACA, NHERF1, CATSPERD, SLC26A3, SLC26A6, RPGR, PGAM4, TEKT3, SEPTIN4, TXNDC8, FSCB, FLACC1, AK2, AK1, NME5, SLIRP, IFT172, MNS1, RNF38, CATSPER4, PFKM, IFT81, PACRG,
PTCHD3, GLIPR1L1, CATSPERG, GAPDHS, SPEF2, IFT27, AKAP4, SPAG17, OAZ3, AKAP3, DRD2, EQTN, ZP3, SERPINA5, CYLC1, ACR, TMEM190, CD46, RACGAP1, KNL1, ACRV1, SPAG9, SPACA7, SPACA1, FLOT2,
SUN1, CAV1, TEX101, CXADR, CAV2, IZUMO1, DLD, TRIP11, IFT88, PCSK4, BSG, USP8, PATE4, CAPN11, IQUB, CAPZA3, ZPBP, CALR, KIT, ITGB1, TSSK2, CTSH, CATSPER3, CRCP, POMT1,
SKIL, TBXA2R, ATP6V1E2, FABP9, RAB3A, HEXB, ARSA, GNAT3, CCT6A, ZPBP2, FNDC3A, ATP8B3, STK31, CAPZB, SPESP1, ITGA1, CTNNA1, BMF, ATP6V0A2, SNORA29, TRIM36, TBC1D21, RCBTB2, NCF2, SPACA3
